Organism: Mus musculus
Source: Gene Ontology annotations
Aspect: biological process
Evidence codes: IMP mutant phenotype

Genes annotated directly (1):
- Donson (downstream neighbor of SON): acts upstream of or within, IMP PMID:37590370

GO term: CMG complex assembly
The aggregation, arrangement and bonding together of a set of components to form the CMG complex, a protein complex that contains the GINS complex, Cdc45p, and the heterohexameric MCM complex, and that is involved in unwinding DNA during replication. The process begins when additional proteins (e.g. Cdc45 and Sld3) join the loaded, inactive double MCM hexamer at replication origins, and ends when Mcm10 triggers the separation of the Mcm2-7 double hexamers, forming two active CMG complexes.
Identifier: GO:0140529
Parent terms: is a DNA replication preinitiation complex assembly; part of nuclear cell cycle DNA replication initiation
